Transcription factor: GMEB1 (glucocorticoid modulatory element binding protein 1)
Species: Homo sapiens
Database: ChEA3 tissue library, all tissues
Content: genes co-expressed with the factor in samples of this tissue

Co-expressed genes (300):
NPFFR1, HERC2P4, AC093642.5, PRR11, TSC22D2, KRIT1, RPS4XP5, ANKRD36B, ABC7-42404400C24.1, RP11-123C5.5, CYP46A1, ATXN2, RP11-586E1.1, RP11-552O4.2, RP11-34P1.4, ZBTB8B, DCLK3, SLC25A16, RP3-455J7.3, ZNF793, ADAM32, CA5A, RP11-574M7.1, SPMIP3, TRAPPC3L,
AP003068.18, RP5-1000K24.2, TRIM73, ASB4, RP11-449H3.3, PCDHGA8, TCF23, IQCF3, DOCK8-AS1, ZBTB8A, WFDC11, ATP10B, SLC35E3, POLR3K, RP11-483G21.3, MORN3, RP11-749H20.3, AP4S1, RP11-504P24.3, RP11-87C12.2, TSLIG3C, SAG, RP11-91P24.1, RP11-77H9.1, RP1-190J20.2,
FAM221A, FFAR4, IFNL1, TMEM213, RP11-307A17.2, ZNF713, HCAR1, ZNF556, ZBTB25, MPV17L, IZUMO2, SLC9A4, INO80C, RP11-15G8.1, DLEU1, CNR2, C2orf92, RPS6KA5, TMEM212, NUGGC, SLC14A2, ADAM29, SPRYD4, AC156455.2, CDK13,
YWHAQP5, TRMT10B, NMNAT1, TAF8, GLIPR1L2, RPL31P59, CTD-2521M24.4, C4orf36, GEMIN6, ZNF788P, C5AR2, RP11-286N22.8, HINFP, ZNF665, OPRD1, ZNF90P3, LHFPL5, ZNF716, PLIN5, C17orf75, LINC00933, PSPN, USHBP1, PCNPP1, RP11-81A22.5,
PRR19, SUGT1P3, AP006285.1, AP006285.2, CENPI, MCF2L2, CTC-281F24.3, ZNF785, HERC2P5, SZT2, GRAMD4P3, KLF2P4, RP11-229P13.2, ATP8B3, GABPB2, GLB1L3, CHRNB3, ZNF431, RP11-566K19.12, TMEM266, RP1-144F13.4, AL645728.1, ZNF70, AC074019.2, HERC2P8,
ZNF26, CCDC122, ZNF233, OLA1P3, FUT2, WNT9B, HTN3, DDX50P1, AC110926.4, CRYBB2P1, RPS15AP5, RP11-64D22.1, ZNF99, TMEM192, PCDHA4, FBXO48, RP11-1016B18.1, C15orf40, OSTCP4, LDHAL6CP, EFCAB11, FBXO15, LRRC57, AC073065.3, MPLKIP,
SPACA6, P2RX5-TAX1BP3, MRPS17P1, XPNPEP3, RP11-586D19.1, AFG2A, CCNB3P1, RP11-2I17.1, CEACAM22P, CYP3A43, RPP14, CYSLTR1, TMEM14DP, RPL34P26, ZNF726, FXN, METTL2B, SHISA9, RP11-617J18.1, DISP2, PTGES3L, CDKL5, SEC14L6, RP11-455G16.1, AC016712.1,
C1orf167, MTFMT, CMB9-22P13.1, KCNG4, TCEANC2, GTF2IP7, LRCH3, NCMAP, CATSPERB, FGF13, RP11-1348G14.1, RP11-10O17.1, TOGARAM2, TLCD2, PKD1L2, HELB, ZNF101, SPINK9, ZNF829, ZKSCAN3, C2orf81, AC092066.6, SPC25, ODF2L, GINS4,
SLC19A4P, ADGRD2, ZNF605, ZNF850, RNFT2, TMPRSS11BNL, PAAF1, ZNF774, ADAMTSL3, TRAPPC2, FAM47E, ZNF714, MANSC1, AS3MT, ZSWIM7, RP1-34L19.1, IDO2, CFAP97D1, CTD-2547L16.3, LRRC49, ZNF891, CNKSR3, CRX, RP11-583F2.1, WDR93,
RHD, COL6A4P2, FAAP24, CLNS1AP1, ORC4, XKR9, ZNF37A, STPG1, RP11-347C12.3, EPPIN, HRH4, CHST6, BCAS4, ASB18, ANKS4B, PCDHB1, SCLY, PHTF1, PEX26, TRIM72, ACBD7, GTF2IRD2, CHAF1B, CATSPERG, GYG2P1,
ZNF527, RP4-673D20.3, ETF1P2, CYB5R5, FRMPD1, CFAP69, RP11-153I24.5, ZNF20, STRC, KIR3DX1, OR7D2, RP11-624J6.2, RP11-325L12.3, NUDT9, SFT2D2, HTN1, FMO9P, CIBAR1P2, LINC02210, ZNF383, CMC2, FBXO27, PRSS27, LRMDA, OR7A17,
ZNF264, CSPG4P12, L2HGDH, ZNF506, TBX6, RP11-722G7.1, RP11-159F24.2, GNRHR2, SLC26A8, SYNE4, FTLP10, EBPL, OLA1P2, AC083899.1, CTD-2542C24.2, RSKR, CABP4, HNRNPA1P54, RPL21P135, BLZF2P, FCAR, RP11-533K9.3, AL354828.2, GPALPP1, OPA3
